Cell type: Granulocyte, Bone marrow, Acute Myeloid Leukemia
Species: Homo sapiens
Database: CellMarker 2.0
Cell Ontology: CL:0000094
Papers: Dual lysosomal-mitochondrial targeting by antihistamines to eradicate leukaemic cells. EBioMedicine 2019 (PMID 31473184)
Tissue: Bone marrow
Condition: Acute Myeloid Leukemia

Marker genes (1):
- ITGAM (integrin subunit alpha M): experiment (PMID 31473184)
